Organism: Rattus norvegicus
Source: miEAA, GO Annotations indirect mature

microRNAs (16):
- rno-miR-30a-5p
- rno-miR-212-3p
- rno-miR-30c-5p
- rno-miR-26b-5p
- rno-miR-190a-5p
- rno-miR-132-3p
- rno-miR-21-5p
- rno-miR-124-3p
- rno-miR-383-5p
- rno-miR-338-3p
- rno-miR-144-3p
- rno-miR-216a-5p
- rno-miR-351-5p
- rno-miR-34a-3p
- rno-miR-26a-5p
- rno-miR-21-3p

microRNA set: dentate gyrus development (GO:0021542)
